# spermatogenic failure 92

Organism: Rattus norvegicus
Source: Alliance of Genome Resources disease annotations
Evidence codes: IEA electronic annotation

A spermatogenic failure characterized by asthenozoospermia that has material basis in homozygous mutation in the LRRC23 gene on chromosome 12p13.31.

Associated genes (1):
- Lrrc23 (leucine rich repeat containing 23): implicated via orthology, IEA based on LRRC23 (Hsa)

Identifier: DOID:0070591
Synonyms: SPGF92
Parent terms: is a autosomal recessive disease; is a spermatogenic failure
